PLEKHA8 (Homo sapiens): relations recorded in curated interaction databases

PLEKHA8 interacts with ARF1 (BioGRID) [PMID 15107860]; ARL1 (BioGRID) [PMID 35844135]; CDKN2AIPNL (IntAct/BioGRID) [PMID 26496610]; FAN1 (IntAct/BioGRID) [PMID 26496610]; FANCI (IntAct/BioGRID) [PMID 26496610]; HNF4A (BIND) [PMID 14988562]; KPNB1 (IntAct/BioGRID) [PMID 26496610]; LAMTOR1 (BioGRID) [PMID 34079125]; MASTL (IntAct/BioGRID) [PMID 26496610]; OSBP (BioGRID) [PMID 35271311]; OTULINL (BioGRID) [PMID 31056421]; PLEKHA3 (BioGRID) [PMID 33961781]; PLEKHA8P1 (IntAct/BioGRID) [PMID 26186194, 28514442, 33961781]; SEC61B (BioGRID) [PMID 32788342].